# dementia

Organism: Rattus norvegicus
Source: Alliance of Genome Resources disease annotations
Further genes annotated only to more specific terms: 601
Evidence codes: IEA electronic annotation; IEP expression pattern; IMP mutant phenotype

A cognitive disorder resulting from a loss of brain function affecting memory, thinking, language, judgement and behavior.

Associated genes (41):
- Adipoq (adiponectin, C1Q and collagen domain containing): marker via orthology, IEA based on ADIPOQ (Hsa)
- Bace1 (beta-secretase 1): implicated, IMP PMID:28683457
- Bax (BCL2 associated X, apoptosis regulator): marker, IEP PMID:21473886
- Bche (butyrylcholinesterase): marker via orthology, IEA based on BCHE (Hsa)
- Bcl2 (BCL2, apoptosis regulator): marker, IEP PMID:21473886
- Bdnf (brain-derived neurotrophic factor): implicated via orthology, IEA based on BDNF (Hsa)
- Calhm2 (calcium homeostasis modulator family member 2): implicated via orthology, IEA based on Calhm2 (Mmu)
- Capzb (capping actin protein of muscle Z-line subunit beta): marker, IEP PMID:20545768
- Chmp2b (charged multivesicular body protein 2B): implicated via orthology, IEA based on CHMP2B (Hsa)
- Drd2 (dopamine receptor D2): marker, IEP PMID:19500946
- E2f1 (E2F transcription factor 1): marker via orthology, IEA based on E2F1 (Hsa)
- Egfr (epidermal growth factor receptor): marker via orthology, IEA based on EGFR (Hsa)
- Epo (erythropoietin): implicated via orthology, IEA based on EPO (Hsa)
- Fus (Fus RNA binding protein): implicated via orthology, IEA based on FUS (Hsa)
- Fusl1 (Fus RNA binding protein like 1): implicated via orthology, IEA based on FUS (Hsa)
- Gc (vitamin D binding protein): marker via orthology, IEA based on GC (Hsa)
- Grn (granulin precursor): implicated via orthology, IEA based on GRN (Hsa)
- Gsr (glutathione-disulfide reductase): marker via orthology, IEA based on GSR (Hsa)
- Hmgcr (3-hydroxy-3-methylglutaryl-CoA reductase): implicated via orthology, IEA based on HMGCR (Hsa)
- Hsp90aa1 (heat shock protein 90 alpha family class A member 1): marker via orthology, IEA based on HSP90AA1 (Hsa)
- Igf1r (insulin-like growth factor 1 receptor): implicated via orthology, IEA based on IGF1R (Hsa)
- Il1b (interleukin 1 beta): marker, IEP PMID:17678975
- Insr (insulin receptor): marker via orthology, IEA based on INSR (Hsa)
- Irs1 (insulin receptor substrate 1): implicated via orthology, IEA based on IRS1 (Hsa)
- Lrp8 (LDL receptor related protein 8): implicated via orthology, IEA based on LRP8 (Hsa)
- Lrpap1 (LDL receptor related protein associated protein 1): implicated via orthology, IEA based on LRPAP1 (Hsa)
- Mapt (microtubule-associated protein tau): implicated via orthology, IEA based on MAPT (Hsa)
- Nefl (neurofilament light chain): marker via orthology, IEA based on NEFL (Hsa)
- Ngfr (nerve growth factor receptor): marker, IEP PMID:8232919
- Nos2 (nitric oxide synthase 2): implicated via orthology, IEA based on NOS2 (Hsa)
- Notch4 (notch receptor 4): implicated via orthology, IEA based on NOTCH4 (Hsa)
- Npy (neuropeptide Y): marker via orthology, IEA based on NPY (Hsa)
- Nrg1 (neuregulin 1): implicated via orthology, IEA based on NRG1 (Hsa)
- Optn (optineurin): marker via orthology, IEA based on OPTN (Hsa)
- Pcsk1n (proprotein convertase subtilisin/kexin type 1 inhibitor): marker via orthology, IEA based on PCSK1N (Hsa)
- Pdgfb (platelet derived growth factor subunit B): marker via orthology, IEA based on PDGFB (Hsa)
- Pla2g7 (phospholipase A2 group VII): marker via orthology, IEA based on PLA2G7 (Hsa)
- Pon1 (paraoxonase 1): implicated via orthology, IEA based on PON1 (Hsa)
- Tardbp (TAR DNA binding protein): marker via orthology, IEA based on TARDBP (Hsa)
- Vcp (valosin-containing protein): implicated via orthology, IEA based on VCP (Hsa)
- Vldlr (very low density lipoprotein receptor): implicated via orthology, IEA based on VLDLR (Hsa)

Identifier: DOID:1307
Synonyms: Amentia; amentias; dementias; familial dementia; familial dementias; senile paranoid dementia
Parent terms: is a cognitive disorder; is a Diseases of the Aged
Child terms with annotated genes: deafness-dystonia-optic neuronopathy syndrome (5); MAST syndrome (1); ITM2B-related cerebral amyloid angiopathy 2 (1); hereditary sensory neuropathy type 1E (1); Huntington's disease-like 2 (1); amyotrophic lateral sclerosis-parkinsonism/dementia complex 1 (1); Kohlschutter-Tonz syndrome (17); Alzheimer's disease (452); Creutzfeldt-Jakob disease (21); Lewy body dementia (23); Huntington's disease (140); Gerstmann-Straussler-Scheinker syndrome (1); vascular dementia (38); Frontotemporal Lobar Degeneration (68)
